CUCUGGU
Homo sapiens, miEAA, miRBase Seed family mature

microRNAs (2):
- hsa-miR-6764-3p
- hsa-miR-6824-3p
